DrugBank Drug Targets
Organism: Homo sapiens
Source: Harmonizome
Sets of proteins targeted by drugs by manual literature curation

## Mifepristone
Genes: ABCC1, CYP3A5, CYP3A7, NR3C1, PGR

## O6-(R)-ROSCOVITINE, R-2-(6-BENZYLOXY-9-ISOPROPYL-9H-PURIN-2-YLAMINO)-BUTAN-1-OL
Genes: PDXK

## Benzenesulfonyl
A sulfonyl group with a phenyl substituent. (Chemical Entities of Biological Interest Ontology, CHEBI_52916)
Genes: NR1H2

## ND7001
Genes: PDE2A

## Methacycline
Genes: ALB

## CEP-1347
Genes: MAPK12

## Collagenase
Genes: COL1A1, COL1A2, COL2A1, COL3A1

## Immucillin-G
A dihydroxypyrrolidine that has formula C11H15N5O4. (Chemical Entities of Biological Interest Ontology, CHEBI_43467)
Genes: PNP

## Masoprocol
Genes: ALOX5, CYP2J2

## 2-Aminoethanimidic Acid
Genes: CTSB

## (3R)-3-HYDROXYDODECANOIC ACID
The (R)-enantiomer of 3-hydroxylauric acid. An intermediate in fatty acid biosynthesis. (Chemical Entities of Biological Interest Ontology, CHEBI_43197)
Genes: ACOX1

## MLN-1202
Genes: CCR2

## ADX-48621
Genes: GRM5

## CRA_10972
Genes: PRSS1

## Camptothecin
A pyranoindolizinoquinoline that has formula C20H16N2O4. (Chemical Entities of Biological Interest Ontology, CHEBI_27656)
Genes: ABCG2, TOP1

## GC-24
Genes: THRB

## Tridihexethyl
Genes: CHRM1, CHRM2, CHRM3

## Butorphanol
Levorphanol in which a hydrogen at position 14 of the morphinan skeleton is substituted by hydroxy and one of the hydrogens of the N-methyl group is substituted by cyclopropyl. A semi-synthetic opioid agonist-antagonist analgesic, it is used as its (S,S)-tartaric acid salt for relief or moderate to severe pain. (Chemical Entities of Biological Interest Ontology, CHEBI_3242)
Genes: OPRD1, OPRK1, OPRM1

## 5-[(1S)-1-(3-chlorophenyl)ethoxy]quinazoline-2,4-diamine
Genes: DCPS

## Oxytetracycline
A tetracycline used for treatment of infections caused by a variety of Gram positive and Gram negative microorganisms including Mycoplasma pneumoniae, Pasteurella pestis, Escherichia coli, Haemophilus influenzae (respiratory infections), and Diplococcus pneumoniae. (Chemical Entities of Biological Interest Ontology, CHEBI_27701)
Genes: SLC22A11, SLC22A6, SLC22A7, SLC22A8

## WF10
Genes: CD163, MAEA

## Farnesol
Genes: MAOB

## Sphingosine
A sphing-4-enine in which the double bond is trans. (Chemical Entities of Biological Interest Ontology, CHEBI_16393)
Genes: GLTP, PVR

## 4-(4-FLUOROPHENYL)-1-CYCLOROPROPYLMETHYL-5-(4-PYRIDYL)-IMIDAZOLE
Genes: MAPK14

## Phenolphthalein
A phenol that has formula C20H14O4. (Chemical Entities of Biological Interest Ontology, CHEBI_34914)
Genes: UGT1A9

## Captopril
A L-proline derivative in which L-proline is substituted on nitrogen with a (2S)-2-methyl-3-sulfanylpropanoyl group. It is used as an anti-hypertensive ACE inhibitor drug. (Chemical Entities of Biological Interest Ontology, CHEBI_3380)
Genes: ACE, ALB, LTA4H, MMP2, SLC15A1, SLC22A6

## 2-Benzyl-3-Iodopropanoic Acid
Genes: CPA1

## Bretylium
Genes: ATP1A1

## GW 468816
Genes: GLRA1

## pimagedine HCl
Genes: AKR1B1, TIMP3

